Organism: Rattus norvegicus
Source: miEAA, GO Annotations indirect mature

microRNAs (4):
- rno-miR-150-5p
- rno-miR-203a-3p
- rno-miR-29a-3p
- rno-miR-29b-3p

microRNA set: VEGF-A complex (GO:1990150)
